Disease: immunodeficiency 118
Species: Saccharomyces cerevisiae S288C
Database: Alliance of Genome Resources disease annotations
Description: A primary immunodeficiency disease that is characterized by increased susceptibility to the development of disseminated mycobacterial infections in infancy, notably after BCG vaccination and that has material basis in hemizygous mutation in the MCTS1 gene on chromosome Xq24.
Identifier: DOID:0061084
Synonyms: IMD118; Immunodeficiency 118, mycobacteriosis; Immunodeficiency 118, mycobacteriosis, X-linked recessive
Parent terms: is a X-linked recessive disease; is a primary immunodeficiency disease
Evidence codes: IEA electronic annotation

Associated genes (1):
- TMA20 (translation machinery-associated protein 20): implicated via orthology, IEA based on MCTS1 (Hsa)
